GO term: auditory receptor cell development
Species: Macaca mulatta
Database: Gene Ontology annotations
Description: The process whose specific outcome is the progression of an auditory receptor cell over time, from its formation to the mature structure. Cell development does not include the steps involved in committing a cell to a specific fate.
Identifier: GO:0060117
Synonyms: auditory hair cell development
Parent terms: is a inner ear receptor cell development; part of inner ear auditory receptor cell differentiation
Child terms with annotated genes: auditory receptor cell morphogenesis (6)
Aspect: biological process
Evidence codes: IBA biological aspect of ancestor; IEA electronic annotation

Genes annotated directly (3):
- SLC4A7 (solute carrier family 4 member 7): involved in, IBA
- KCNQ1 (potassium voltage-gated channel subfamily Q member 1): involved in, IEA
- PAFAH1B1 (platelet activating factor acetylhydrolase 1b regulatory subunit 1): involved in, IEA

Further genes annotated to more specific terms (6):
CLRN2, MYO3B, PLS1, SOD1, TPRN, WHRN
